Disease: nasopharyngeal disease
Species: Mus musculus
Database: Alliance of Genome Resources disease annotations
Description: Pathological processes involving the NASOPHARYNX.
Identifier: DOID:9561
Synonyms: Diseases of Nasopharynx; nasopharyngeal diseases; Nasopharynx Disease; Nasopharynx Diseases
Parent terms: is a Pharyngeal Diseases; is a upper respiratory tract disease
Child terms with annotated genes: nasopharyngitis (1); Nasopharyngeal Neoplasms (66)
Evidence codes: IEA electronic annotation

Associated genes (2):
- Ccnd1 (cyclin D1): implicated via orthology, IEA based on CCND1 (Hsa)
- Ctps1 (cytidine 5'-triphosphate synthase 1): marker via orthology, IEA based on CTPS1 (Hsa)

Further genes annotated to more specific terms (67):
- Flt1 (FMS-like tyrosine kinase 1)
- Kmt2c (lysine (K)-specific methyltransferase 2C)
- Map2k4 (mitogen-activated protein kinase kinase 4)
- Grin2a (glutamate receptor, ionotropic, NMDA2A (epsilon 1))
- Cd163 (CD163 antigen)
- Brca1 (breast cancer 1, early onset)
- Fubp1 (far upstream element (FUSE) binding protein 1)
- Gpx1 (glutathione peroxidase 1)
- Stat3 (signal transducer and activator of transcription 3)
- Atr (ataxia telangiectasia and Rad3 related)
- Chrna5 (cholinergic receptor, nicotinic, alpha polypeptide 5)
- Cr2 (complement receptor 2)
- Xpc (xeroderma pigmentosum, complementation group C)
- Calr (calreticulin)
- Xrcc1 (X-ray repair complementing 1)
- Snrpf (small nuclear ribonucleoprotein polypeptide F)
- Erbb3 (erb-b2 receptor tyrosine kinase 3)
- Gstm1 (glutathione S-transferase, mu 1)
- Nos2 (nitric oxide synthase 2, inducible)
- Mir154 (microRNA 154)
- Trp53 (transformation related protein 53)
- Cxcr4 (C-X-C motif chemokine receptor 4)
- Mst1r (macrophage stimulating 1 receptor (c-met-related tyrosine kinase))
- Snrpd1 (small nuclear ribonucleoprotein D1)
- Spen (spen family transcription repressor)
- Ddr2 (discoidin domain receptor family, member 2)
- Snrpg (small nuclear ribonucleoprotein polypeptide G)
- Ptch1 (patched 1)
- Bcl2 (B cell leukemia/lymphoma 2)
- Tert (telomerase reverse transcriptase)
- Mapk14 (mitogen-activated protein kinase 14)
- Arid1a (AT-rich interaction domain 1A)
- Snrpe (small nuclear ribonucleoprotein E)
- Atm (ataxia telangiectasia mutated)
- Cyp2e1 (cytochrome P450, family 2, subfamily e, polypeptide 1)
- Mir423 (microRNA 423)
- Src (src proto-oncogene, non-receptor tyrosine kinase)
- Gstm2 (glutathione S-transferase, mu 2)
- Tet2 (tet methylcytosine dioxygenase 2)
- Tnfaip3 (tumor necrosis factor, alpha-induced protein 3)
- Ezh2 (enhancer of zeste 2 polycomb repressive complex 2 subunit)
- Wrap53 (WD repeat containing, antisense to Trp53)
- Ccnd2 (cyclin D2)
- Mir222 (microRNA 222)
- Rad52 (RAD52 homolog, DNA repair protein)
- Mill2 (MHC I like leukocyte 2)
- Gstm6 (glutathione S-transferase, mu 6)
- Clptm1l (CLPTM1-like)
- Mir132 (microRNA 132)
- Nos3 (nitric oxide synthase 3, endothelial cell)
- Trpa1 (transient receptor potential cation channel, subfamily A, member 1)
- Vegfa (vascular endothelial growth factor A)
- Jak2 (Janus kinase 2)
- Rac1 (Rac family small GTPase 1)
- Kdr (kinase insert domain protein receptor)
- Dab2ip (disabled 2 interacting protein)
- Efnb2 (ephrin B2)
- Fosl2 (fos-like antigen 2)
- Gstm3 (glutathione S-transferase, mu 3)
- Kdm3a (lysine (K)-specific demethylase 3A)
- Muc5b (mucin 5, subtype B, tracheobronchial)
- Ppia (peptidylprolyl isomerase A)
- Mir196a-2 (microRNA 196a-2)
- Mill1 (MHC I like leukocyte 1)
- Mir31 (microRNA 31)
- Fgfr4 (fibroblast growth factor receptor 4)
- Csf1r (colony stimulating factor 1 receptor)
